SLC35F5
Homo sapiens, miEAA, miRTarBase mature

microRNAs (78):
- hsa-miR-101-3p
- hsa-miR-106a-5p
- hsa-miR-106b-5p
- hsa-miR-1193
- hsa-miR-1205
- hsa-miR-1234-3p
- hsa-miR-1247-3p
- hsa-miR-1281
- hsa-miR-1304-3p
- hsa-miR-142-3p
- hsa-miR-144-3p
- hsa-miR-150-5p
- hsa-miR-17-5p
- hsa-miR-186-3p
- hsa-miR-1976
- hsa-miR-20a-5p
- hsa-miR-20b-5p
- hsa-miR-218-5p
- hsa-miR-2392
- hsa-miR-26b-5p
- hsa-miR-302a-3p
- hsa-miR-302b-3p
- hsa-miR-302c-3p
- hsa-miR-302d-3p
- hsa-miR-302e
- hsa-miR-3145-3p
- hsa-miR-3152-3p
- hsa-miR-3155a
- hsa-miR-3155b
- hsa-miR-3199
- hsa-miR-365a-5p
- hsa-miR-365b-5p
- hsa-miR-369-3p
- hsa-miR-372-3p
- hsa-miR-373-3p
- hsa-miR-374c-5p
- hsa-miR-378a-5p
- hsa-miR-4280
- hsa-miR-4284
- hsa-miR-4418
- hsa-miR-4438
- hsa-miR-4454
- hsa-miR-4485-5p
- hsa-miR-4707-3p
- hsa-miR-4731-5p
- hsa-miR-484
- hsa-miR-488-5p
- hsa-miR-509-3-5p
- hsa-miR-509-5p
- hsa-miR-512-3p
- hsa-miR-519d-3p
- hsa-miR-520a-3p
- hsa-miR-520b-3p
- hsa-miR-520c-3p
- hsa-miR-520d-3p
- hsa-miR-520e-3p
- hsa-miR-520g-3p
- hsa-miR-520h
- hsa-miR-526b-3p
- hsa-miR-545-5p
- hsa-miR-5589-5p
- hsa-miR-6073
- hsa-miR-6511b-5p
- hsa-miR-655-3p
- hsa-miR-6741-3p
- hsa-miR-6778-3p
- hsa-miR-6790-3p
- hsa-miR-6807-5p
- hsa-miR-6811-5p
- hsa-miR-6821-3p
- hsa-miR-6843-3p
- hsa-miR-6848-3p
- hsa-miR-6890-3p
- hsa-miR-7107-5p
- hsa-miR-7151-3p
- hsa-miR-7852-3p
- hsa-miR-8052
- hsa-miR-93-5p
